Structure: trigeminal nerve (part 1 of 2)
Species: Mus musculus
Database: Alliance of Genome Resources curated wild-type expression
Identifier: EMAPA:17576
Parent terms: is a cranial nerve
Child terms with annotated genes: trigeminal nerve mandibular division (16); trigeminal nerve maxillary division (29); trigeminal nerve ophthalmic division (15)
Aspect: anatomical structure

Genes expressed here (877):
- Kcnc2: (TS28, knock-in reporter) PMID:24194600
- Kdm4b: (TS23, RNA in situ) PMID:21267068
- Tppp: (TS23, RNA in situ) PMID:21267068
- Mrpl20: (TS23, RNA in situ) PMID:21267068
- Coro1a (coronin, actin binding protein 1A): (TS28, knock-in reporter) PMID:24194600
- Trappc2: (TS28, knock-in reporter) PMID:24194600
- Parp6: (TS23, RNA in situ) PMID:21267068
- Arhgdig: (TS23, RNA in situ) PMID:21267068
- Ppp4r2: (TS28, knock-in reporter) PMID:24194600
- Prx: (TS24, RNA in situ) PMID:32857879
- Patz1: (TS28, knock-in reporter) PMID:24194600; (TS23, RNA in situ) PMID:21267068
- Adarb2: (TS23, RNA in situ) PMID:21267068
- Dppa1: (TS28, knock-in reporter) PMID:24194600
- Ginm1 (glycoprotein integral membrane 1): (TS28, knock-in reporter) PMID:24194600
- Hmgcs2: (TS23, RNA in situ) PMID:21267068
- Stmn1 (stathmin 1): (TS23, RNA in situ) PMID:21267068
- Septin5: (TS28, knock-in reporter) PMID:24194600
- Gpr139: (TS28, knock-in reporter) PMID:24194600
- Edn1: (TS23, RNA in situ) PMID:21267068
- Nnat: (TS23, RNA in situ) PMID:21267068
- Evx2: (TS23, RNA in situ) PMID:21267068
- Fam180a: (TS23, RNA in situ) PMID:21267068
- Dmp1: (TS28, knock-in reporter) PMID:24194600
- Egfl8: (TS28, knock-in reporter) PMID:24194600
- 4833439L19Rik: (TS23, RNA in situ) PMID:21267068
- Wdr37: (TS23, RNA in situ) PMID:21267068
- Axin2: (TS28, knock-in reporter) PMID:24194600
- Nr2f1: (TS20, RNA in situ) PMID:7708064
- Smarcd2: (TS28, knock-in reporter) PMID:24194600
- Pmpcb (peptidase (mitochondrial processing) beta): (TS28, knock-in reporter) PMID:24194600
- Sumo1: (TS28, knock-in reporter) PMID:24194600
- Mbp: (TS24, RNA in situ) PMID:32857879; (TS23, RNA in situ) PMID:21267068
- Efemp1: (TS28, knock-in reporter) PMID:24194600
- Castor1: (TS28, knock-in reporter) PMID:24194600
- Tle2: (TS23, RNA in situ) PMID:21267068
- Pde9a: (TS23, RNA in situ) PMID:21267068
- Mcam: (TS28, knock-in reporter) PMID:24194600
- Drc8: (TS28, knock-in reporter) PMID:24194600
- Wtip: (TS28, knock-in reporter) PMID:24194600
- Lypd6b: (TS28, knock-in reporter) PMID:24194600
- Asb8: (TS28, knock-in reporter) PMID:24194600
- Trim36: (TS23, RNA in situ) PMID:21267068
- Dhh: (TS22, RNA in situ) PMID:7589793
- Tlx2 (T cell leukemia, homeobox 2): (TS23, RNA in situ) PMID:21267068
- Ndfip2: (TS23, RNA in situ) PMID:21267068
- Cnr1: (TS28, knock-in reporter) PMID:24194600
- Slc22a13: (TS23, RNA in situ) PMID:21267068
- Nutf2 (nuclear transport factor 2): (TS23, RNA in situ) PMID:21267068
- Slc41a1 (solute carrier family 41, member 1): (TS28, knock-in reporter) PMID:24194600
- Ppp2cb (protein phosphatase 2 (formerly 2A), catalytic subunit, beta isoform): (TS28, knock-in reporter) PMID:24194600
- Epb41l4a: (TS23, RNA in situ) PMID:21267068
- Usp20: (TS23, RNA in situ) PMID:21267068
- Tmem33: (TS23, RNA in situ) PMID:21267068
- Rp9: (TS28, knock-in reporter) PMID:24194600
- Nipsnap1: (TS23, RNA in situ) PMID:21267068
- Riok3: (TS23, RNA in situ) PMID:21267068
- Mmp15: (TS28, knock-in reporter) PMID:24194600
- Bltp2: (TS23, RNA in situ) PMID:21267068
- Gprc5b: (TS28, knock-in reporter) PMID:24194600
- Nfil3 (nuclear factor, interleukin 3, regulated): (TS28, knock-in reporter) PMID:24194600
- Cdkn2d: (TS23, RNA in situ) PMID:21267068
- Kcna6: (TS23, RNA in situ) PMID:21267068
- Dpm3: (TS28, knock-in reporter) PMID:24194600
- Mapk8ip2: (TS23, RNA in situ) PMID:21267068
- Prrc2b: (TS23, RNA in situ) PMID:21267068
- Smdt1: (TS23, RNA in situ) PMID:21267068
- Lef1: (TS28, knock-in reporter) PMID:24194600; (TS20, immunohistochemistry) PMID:7958926; 1 more
- Fgd4 (FYVE, RhoGEF and PH domain containing 4): (TS23, RNA in situ) PMID:21267068
- Bhlhb9: (TS23, RNA in situ) PMID:21267068
- Unc13b: (TS28, knock-in reporter) PMID:24194600
- Ranbp2: (TS28, knock-in reporter) PMID:24194600
- Kif5a: (TS23, RNA in situ) PMID:21267068
- Adamts15: (TS28, knock-in reporter) PMID:24194600
- Zwint: (TS23, RNA in situ) PMID:21267068
- Arl4c: (TS23, RNA in situ) PMID:21267068
- Chat: (TS26, immunohistochemistry) PMID:7903221
- Cyp4x1: (TS23, RNA in situ) PMID:21267068
- Ddit3: (TS28, knock-in reporter) PMID:24194600
- Tmem63b: (TS23, RNA in situ) PMID:21267068
- Nr2f2: (TS20, RNA in situ) PMID:7708064
- Klc1: (TS23, RNA in situ) PMID:21267068
- Idh1: (TS23, RNA in situ) PMID:21267068
- Rere: (TS23, RNA in situ) PMID:21267068
- Tbce: (TS23, RNA in situ) PMID:21267068
- Homer3: (TS22, immunohistochemistry) PMID:32070057
- Dap3: (TS25, RNA in situ) PMID:11017876
- Aacs: (TS23, RNA in situ) PMID:21267068
- Nr1d1: (TS28, knock-in reporter) PMID:24194600
- Acly: (TS23, RNA in situ) PMID:21267068
- Fads1: (TS28, knock-in reporter) PMID:24194600
- Fhod1 (formin homology 2 domain containing 1): (TS23, RNA in situ) PMID:21267068
- Cacna1h: (TS23, RNA in situ) PMID:21267068
- Peli3: (TS28, knock-in reporter) PMID:24194600
- Efcab14: (TS28, knock-in reporter) PMID:24194600
- Gpc1: (TS21, immunohistochemistry) PMID:9438425; (TS23, RNA in situ) PMID:21267068
- Map2k4: (TS23, RNA in situ) PMID:21267068
- Plp1: (TS27, RNA in situ) PMID:7869079; (TS24, RNA in situ) PMID:32857879
- Tln2: (TS23, RNA in situ) PMID:21267068
- Camkk2 (calcium/calmodulin-dependent protein kinase kinase 2, beta): (TS23, RNA in situ) PMID:21267068
- Gria4: (TS23, RNA in situ) PMID:21267068
- Sox10 (SRY (sex determining region Y)-box 10): (TS28, knock-in reporter) PMID:24194600; (TS24, immunohistochemistry) PMID:32857879
- Cep97: (TS28, knock-in reporter) PMID:24194600
- Nacad (NAC alpha domain containing): (TS23, RNA in situ) PMID:21267068
- Fam13b: (TS28, knock-in reporter) PMID:24194600
- Cox15: (TS28, knock-in reporter) PMID:24194600
- Jazf1: (TS28, knock-in reporter) PMID:24194600
- Plxna3 (plexin A3): (TS23, RNA in situ) PMID:21267068
- Stk11: (TS25, RNA in situ) PMID:10381580
- Lmod3: (TS23, RNA in situ) PMID:21267068
- Kcne5: (TS20, RNA in situ) PMID:10493825
- Pcdha7: (TS23, RNA in situ) PMID:21267068
- Nckap1: (TS23, RNA in situ) PMID:21267068
- Galnt17: (TS28, knock-in reporter) PMID:24194600
- Cntn2: (TS27, immunohistochemistry) PMID:8089271; (TS20, immunohistochemistry) PMID:8089271
- Sall3: (TS28, RNA in situ) PMID:8798152
- Smpd3: (TS23, RNA in situ) PMID:21267068
- Esyt1: (TS23, RNA in situ) PMID:21267068
- Atp5if1: (TS23, RNA in situ) PMID:21267068
- Ackr1: (TS23, RNA in situ) PMID:21267068
- Ugt1a10: (TS23, RNA in situ) PMID:21267068
- Fbxl22: (TS23, RNA in situ) PMID:21267068
- Gga1: (TS28, knock-in reporter) PMID:24194600
- Rnf208: (TS23, RNA in situ) PMID:21267068
- Fbxo41: (TS28, knock-in reporter) PMID:24194600
- Gpr162: (TS23, RNA in situ) PMID:21267068
- Plppr3: (TS23, RNA in situ) PMID:21267068
- Paxbp1 (PAX3 and PAX7 binding protein 1): (TS23, RNA in situ) PMID:21267068
- Dlc1: (TS23, RNA in situ) PMID:21267068
- Il6ra: (TS28, knock-in reporter) PMID:24194600
- Il33: (TS28, knock-in reporter) PMID:24194600
- Abca8b (ATP-binding cassette, sub-family A member 8b): (TS28, knock-in reporter) PMID:24194600
- Fbxo21 (F-box protein 21): (TS23, RNA in situ) PMID:21267068
- Phpt1: (TS28, knock-in reporter) PMID:24194600
- Vhl: (TS24, RNA in situ) PMID:8521303
- Rabl6: (TS28, knock-in reporter) PMID:24194600
- Gng3 (guanine nucleotide binding protein (G protein), gamma 3): (TS23, RNA in situ) PMID:21267068
- Trib2: (TS28, knock-in reporter) PMID:24194600
- BC061237: (TS23, RNA in situ) PMID:21267068
- Abca1: (TS28, knock-in reporter) PMID:24194600
- Ranbp10: (TS28, knock-in reporter) PMID:24194600
- Atrn: (TS28, knock-in reporter) PMID:24194600
- Fbxw9: (TS28, knock-in reporter) PMID:24194600
- Coro2a: (TS23, RNA in situ) PMID:21267068
- Jtb: (TS28, knock-in reporter) PMID:24194600
- Pdgfrb: (TS21, immunohistochemistry) PMID:1324805
- Ankrd6: (TS23, RNA in situ) PMID:21267068; (TS23, RNA in situ) PMID:12203740
- Fam184b: (TS23, RNA in situ) PMID:21267068
- Psmf1: (TS28, knock-in reporter) PMID:24194600
- Nrp1: (TS20, RNA in situ) PMID:8748368; (TS23, immunohistochemistry) PMID:10328887; 3 more
- Nr2c2: (TS28, knock-in reporter) PMID:24194600
- Hes3 (hes family bHLH transcription factor 3): (TS20, RNA in situ) PMID:9152013
- Rabl2 (RAB, member RAS oncogene family-like 2): (TS28, knock-in reporter) PMID:24194600
- Ntn3: (TS22, immunohistochemistry) PMID:11231084
- Map2: (TS23, RNA in situ) PMID:21267068
- Map7d1: (TS23, RNA in situ) PMID:21267068
- Fth1: (TS28, knock-in reporter) PMID:24194600
- Lama4: (TS28, knock-in reporter) PMID:24194600
- Sertad4b: (TS28, knock-in reporter) PMID:24194600
- Slc35b4: (TS28, knock-in reporter) PMID:24194600
- Wbp1l: (TS28, knock-in reporter) PMID:24194600
- Gpr37: (TS23, RNA in situ) PMID:21267068
- Ube2e2: (TS28, knock-in reporter) PMID:24194600
- Ntrk1: (TS23, immunohistochemistry) PMID:10328887; (TS26, immunohistochemistry) PMID:10328887; 1 more
- Dlgap2: (TS23, RNA in situ) PMID:21267068
- Slc2a12: (TS23, RNA in situ) PMID:21267068
- Pik3cd: (TS23, RNA in situ) PMID:21267068
- Il1rapl1: (TS23, RNA in situ) PMID:21267068
- Mup5: (TS23, RNA in situ) PMID:21267068
- Acvr1b (activin A receptor, type 1B): (TS23, RNA in situ) PMID:21267068
- Cdk9 (cyclin dependent kinase 9): (TS28, knock-in reporter) PMID:24194600
- Xpot: (TS28, knock-in reporter) PMID:24194600
- Adcyap1: (TS23, RNA in situ) PMID:21267068
- Pi4ka: (TS28, knock-in reporter) PMID:24194600
- Zcchc12 (zinc finger, CCHC domain containing 12): (TS23, RNA in situ) PMID:21267068
- Arhgap12: (TS23, RNA in situ) PMID:21267068
- Ctnna2: (TS23, RNA in situ) PMID:21267068
- Fmnl3: (TS28, knock-in reporter) PMID:24194600
- Gpc2: (TS23, RNA in situ) PMID:21267068
- Gal: (TS28, knock-in reporter) PMID:24194600
- 5031439G07Rik: (TS23, RNA in situ) PMID:21267068
- Krit1: (TS28, knock-in reporter) PMID:24194600
- Mtmr6: (TS23, RNA in situ) PMID:21267068
- Gm16434: (TS23, RNA in situ) PMID:21267068
- Uchl1 (ubiquitin carboxy-terminal hydrolase L1): (TS23, RNA in situ) PMID:21267068
- Tmed10: (TS28, knock-in reporter) PMID:24194600
- Ikzf5: (TS28, knock-in reporter) PMID:24194600
- Zfp536: (TS23, RNA in situ) PMID:21267068
- Zbtb5: (TS28, knock-in reporter) PMID:24194600
- Slc10a4: (TS23, RNA in situ) PMID:21267068
- Fxyd6: (TS23, RNA in situ) PMID:21267068
- Dctn2: (TS28, knock-in reporter) PMID:24194600
- Dlg5: (TS28, knock-in reporter) PMID:24194600
- Nfasc: (TS23, RNA in situ) PMID:21267068
- Golga7 (golgin A7): (TS28, knock-in reporter) PMID:24194600
- Rtn3: (TS23, RNA in situ) PMID:21267068
- Disp2: (TS23, RNA in situ) PMID:21267068
- Fam171b: (TS23, RNA in situ) PMID:21267068
- Dnajc6: (TS23, RNA in situ) PMID:21267068
- Ssbp2: (TS28, knock-in reporter) PMID:24194600
- Ptpdc1: (TS28, knock-in reporter) PMID:24194600
- Cacnb1: (TS23, RNA in situ) PMID:21267068
- Tmtc4: (TS28, knock-in reporter) PMID:24194600
- Pou6f1: (TS23, RNA in situ) PMID:21267068
- Zc4h2: (TS23, RNA in situ) PMID:21267068
- Atf6b: (TS28, knock-in reporter) PMID:24194600
- Atp6v0c: (TS23, RNA in situ) PMID:21267068
- Mir665: (TS23, RNA in situ) PMID:21267068
- Clcn6: (TS23, RNA in situ) PMID:21267068
- Sox5: (TS24, RNA in situ) PMID:32857879
- Tnfrsf21 (tumor necrosis factor receptor superfamily, member 21): (TS23, RNA in situ) PMID:21267068
- Pacs2: (TS23, RNA in situ) PMID:21267068
- Gdap1 (ganglioside-induced differentiation-associated-protein 1): (TS28, knock-in reporter) PMID:24194600
- Gdpd5 (glycerophosphodiester phosphodiesterase domain containing 5): (TS23, RNA in situ) PMID:21267068
- Polr1g: (TS28, knock-in reporter) PMID:24194600
- Aldoa: (TS28, knock-in reporter) PMID:24194600
- Afap1l2: (TS28, knock-in reporter) PMID:24194600
- Gc: (TS28, knock-in reporter) PMID:24194600
- Camsap2: (TS23, RNA in situ) PMID:21267068
- Slc25a39: (TS23, RNA in situ) PMID:21267068
- Stau2: (TS23, RNA in situ) PMID:21267068
- Kif3c: (TS23, RNA in situ) PMID:21267068
- Fsd1: (TS23, RNA in situ) PMID:21267068
- Lgi4 (leucine-rich repeat LGI family, member 4): (TS28, knock-in reporter) PMID:24194600
- Zfp954: (TS23, RNA in situ) PMID:21267068
- Apc2: (TS23, RNA in situ) PMID:21267068
- Chrac1: (TS28, knock-in reporter) PMID:24194600
- Zfp647: (TS23, RNA in situ) PMID:21267068
- Cd55: (TS28, knock-in reporter) PMID:24194600
- Vps39: (TS28, knock-in reporter) PMID:24194600
- Cdh11: (TS24, RNA in situ) PMID:8853994
- Phc3: (TS28, knock-in reporter) PMID:24194600
- Tex2: (TS23, RNA in situ) PMID:21267068
- Pam: (TS23, RNA in situ) PMID:21267068
- Cyren: (TS28, knock-in reporter) PMID:24194600
- Emg1: (TS28, knock-in reporter) PMID:24194600
- Dcun1d4: (TS23, RNA in situ) PMID:21267068
- Atp6v1b1: (TS23, RNA in situ) PMID:21267068
- Gba1: (TS20, RNA in situ) PMID:11749048
- Afg2a: (TS28, knock-in reporter) PMID:24194600
- Panx2: (TS28, knock-in reporter) PMID:24194600
- Ctxn1: (TS23, RNA in situ) PMID:21267068
- Mbd6: (TS28, knock-in reporter) PMID:24194600
- Ntrk2 (neurotrophic tyrosine kinase, receptor, type 2): (TS28, RNA in situ) PMID:2171894
- Garnl3: (TS23, RNA in situ) PMID:21267068
- Snurf: (TS23, RNA in situ) PMID:21267068
- Csnk1e: (TS23, RNA in situ) PMID:21267068
- Camk2b: (TS23, RNA in situ) PMID:21267068
- Sik1: (TS28, knock-in reporter) PMID:24194600
- Eif4h: (TS28, knock-in reporter) PMID:24194600
- Ncam1: (TS22, immunohistochemistry) PMID:9880599; (TS23, RNA in situ) PMID:21267068
- Ccdc141: (TS28, knock-in reporter) PMID:24194600
- Gabbr1: (TS23, RNA in situ) PMID:21267068
- Pigq: (TS28, knock-in reporter) PMID:24194600
- Dpp6: (TS23, RNA in situ) PMID:21267068
- Atp8a2: (TS23, RNA in situ) PMID:21267068
- Apc: (TS23, RNA in situ) PMID:21267068
- Ttbk1: (TS23, RNA in situ) PMID:21267068
- Gpr85: (TS23, RNA in situ) PMID:21267068
- Hacl1: (TS28, knock-in reporter) PMID:24194600
- Shc2: (TS23, RNA in situ) PMID:21267068
- Ubxn2a: (TS28, knock-in reporter) PMID:24194600
- Ccnt2: (TS28, knock-in reporter) PMID:24194600
- Mapre2: (TS23, RNA in situ) PMID:21267068
- Gpr158: (TS28, knock-in reporter) PMID:24194600
- Pfkfb4: (TS28, knock-in reporter) PMID:24194600
- Anxa9: (TS23, RNA in situ) PMID:21267068
- Jph4: (TS23, RNA in situ) PMID:21267068
- Nob1: (TS23, RNA in situ) PMID:21267068
- Sstr4: (TS28, knock-in reporter) PMID:24194600
- Plekha4: (TS23, RNA in situ) PMID:21267068
- Ubxn7: (TS28, knock-in reporter) PMID:24194600
- Rnf31: (TS28, knock-in reporter) PMID:24194600
- Tmub2: (TS28, knock-in reporter) PMID:24194600
- Lss: (TS23, RNA in situ) PMID:21267068
- Actr1a: (TS23, RNA in situ) PMID:21267068
- Tuba3b: (TS23, RNA in situ) PMID:21267068
- Mthfd1: (TS28, knock-in reporter) PMID:24194600
- Fkbpl: (TS28, knock-in reporter) PMID:24194600
- Higd2a: (TS28, knock-in reporter) PMID:24194600
- Kyat1: (TS23, RNA in situ) PMID:21267068
- Avil: (TS20, knock-in reporter) PMID:18160648; (TS27, knock-in reporter) PMID:18160648; 2 more
- Dnajc18 (DnaJ heat shock protein family (Hsp40) member C18): (TS28, knock-in reporter) PMID:24194600
- Abcc5: (TS23, RNA in situ) PMID:21267068
- Apbb2: (TS28, knock-in reporter) PMID:24194600
- Slc25a1: (TS23, RNA in situ) PMID:21267068
- Aph1b: (TS23, RNA in situ) PMID:21267068
- Itfg1: (TS23, RNA in situ) PMID:21267068
- Slitrk1: (TS28, knock-in reporter) PMID:24194600
- Crmp1: (TS23, RNA in situ) PMID:21267068
- Coro7: (TS23, RNA in situ) PMID:21267068
- Smurf1: (TS23, RNA in situ) PMID:21267068
- Vat1l: (TS23, RNA in situ) PMID:21267068
- Itgb8: (TS28, knock-in reporter) PMID:24194600
- Spag9 (sperm associated antigen 9): (TS23, RNA in situ) PMID:21267068
- Lum: (TS28, knock-in reporter) PMID:24194600
- Moap1 (modulator of apoptosis 1): (TS23, RNA in situ) PMID:21267068
- Pten: (TS25, RNA in situ) PMID:10381580
- Cacng2: (TS28, knock-in reporter) PMID:24194600
- Zfp871 (zinc finger protein 871): (TS28, knock-in reporter) PMID:24194600
- Asns: (TS23, RNA in situ) PMID:21267068
- Kcnh6: (TS28, knock-in reporter) PMID:24194600
- Atp8a1: (TS23, RNA in situ) PMID:21267068
- Pcdhb3: (TS23, RNA in situ) PMID:21267068
- Nefl: (TS21, immunohistochemistry) PMID:29115005
- Alcam: (TS18, immunohistochemistry) PMID:14622185; (TS21, immunohistochemistry) PMID:14622185
- F13a1: (TS28, knock-in reporter) PMID:24194600
- Scg5: (TS23, RNA in situ) PMID:21267068
- Ncoa7: (TS28, knock-in reporter) PMID:24194600
- Npr3: (TS20, RNA in situ) PMID:15196958
- Mitf: (TS23, RNA in situ) PMID:21267068
- Slc22a4: (TS23, RNA in situ) PMID:21267068
- Clca3a1: (TS25, RNA in situ) PMID:19210762
- Dclk2: (TS23, RNA in situ) PMID:21267068
- Rhebl1: (TS23, RNA in situ) PMID:21267068
- Snap25: (TS23, RNA in situ) PMID:21267068
- Fam89b: (TS23, RNA in situ) PMID:21267068
- Rtl8a: (TS23, RNA in situ) PMID:21267068
- Snapc3: (TS23, RNA in situ) PMID:21267068
- Recql4: (TS28, knock-in reporter) PMID:24194600
- Uqcc1: (TS22, RNA in situ) PMID:11118897
- Herc1: (TS23, RNA in situ) PMID:21267068
- Rapgef6: (TS23, RNA in situ) PMID:21267068
- Gnb4: (TS23, RNA in situ) PMID:21267068
- Sncg: (TS23, immunohistochemistry) PMID:14585981; (TS27, immunohistochemistry) PMID:14585981
- Col6a1: (TS22, immunohistochemistry) PMID:8853993
- Ankfy1 (ankyrin repeat and FYVE domain containing 1): (TS28, knock-in reporter) PMID:24194600
- Ccdc184: (TS23, RNA in situ) PMID:21267068
- Tcf25: (TS23, RNA in situ) PMID:21267068
- Abr: (TS23, RNA in situ) PMID:21267068
- Pcsk1n: (TS23, RNA in situ) PMID:21267068
- Pcdhb9: (TS23, RNA in situ) PMID:21267068
- Gnpda2: (TS28, knock-in reporter) PMID:24194600
- Sostdc1: (TS28, knock-in reporter) PMID:24194600; (TS24, RNA in situ) PMID:32857879
- Grik2: (TS23, RNA in situ) PMID:21267068
- Slc45a3: (TS28, knock-in reporter) PMID:24194600
- Plxdc2: (TS23, knock-in reporter) PMID:17280871
- Lrfn2: (TS28, knock-in reporter) PMID:24194600
- Camk1 (calcium/calmodulin-dependent protein kinase I): (TS28, knock-in reporter) PMID:24194600
- Trmt1l: (TS20, knock-in reporter) PMID:17198746
- Abhd8: (TS28, knock-in reporter) PMID:24194600
- Myo18a: (TS23, RNA in situ) PMID:21267068
- Mir296: (TS23, RNA in situ) PMID:21267068
- Krt2: (TS23, RNA in situ) PMID:21267068
- Zfr: (TS23, RNA in situ) PMID:21267068
- Ch25h: (TS28, knock-in reporter) PMID:24194600
- Ash2l: (TS28, knock-in reporter) PMID:24194600
- D1Pas1: (TS28, knock-in reporter) PMID:24194600
- Dnajc15: (TS28, knock-in reporter) PMID:24194600
- Cep83: (TS28, knock-in reporter) PMID:24194600
- Ndrg4: (TS23, RNA in situ) PMID:21267068
- Scd3: (TS23, RNA in situ) PMID:21267068
- Mapk10: (TS23, RNA in situ) PMID:21267068
- Prnp: (TS23, RNA in situ) PMID:21267068; (TS24, RNA in situ) PMID:1353438
- Pms1: (TS28, knock-in reporter) PMID:24194600
- Nova2: (TS23, RNA in situ) PMID:21267068
- Dhx40: (TS28, knock-in reporter) PMID:24194600
- Cbarp: (TS23, RNA in situ) PMID:21267068
- Mxra7: (TS23, RNA in situ) PMID:21267068
- Ilrun: (TS28, knock-in reporter) PMID:24194600
- Cpt1c: (TS23, RNA in situ) PMID:21267068; (TS28, knock-in reporter) PMID:24194600
- Ric8a: (TS23, RNA in situ) PMID:21267068
- C9orf72: (TS28, knock-in reporter) PMID:24194600
- Ppp1r18: (TS23, RNA in situ) PMID:21267068
- Slc43a2: (TS23, RNA in situ) PMID:21267068
- Kidins220: (TS23, RNA in situ) PMID:21267068
- Mycbp2: (TS23, RNA in situ) PMID:21267068
- Pnma2: (TS23, RNA in situ) PMID:21267068
- Ncoa1: (TS28, knock-in reporter) PMID:24194600
- Epha4 (Eph receptor A4): (TS23, immunohistochemistry) PMID:14516691
- Dst: (TS28, knock-in reporter) PMID:24194600
- Phtf1: (TS28, knock-in reporter) PMID:24194600
- Synm (synemin, intermediate filament protein): (TS25, immunohistochemistry) PMID:16817202; (TS28, knock-in reporter) PMID:24194600
- Ebf3: (TS23, RNA in situ) PMID:21267068
- Chrna3: (TS23, RNA in situ) PMID:21267068
- Fndc3b: (TS28, knock-in reporter) PMID:24194600
- Spns2: (TS23, RNA in situ) PMID:21267068
- Mpzl1: (TS28, knock-in reporter) PMID:24194600
- Zfp609: (TS28, knock-in reporter) PMID:24194600
- Akt3: (TS23, RNA in situ) PMID:21267068
- Mmd2: (TS24, RNA in situ) PMID:32857879
- Mrpl47: (TS28, knock-in reporter) PMID:24194600
- Trim59: (TS28, knock-in reporter) PMID:24194600
- Nudt5: (TS28, knock-in reporter) PMID:24194600
- Cadm3: (TS23, RNA in situ) PMID:21267068
- Myt1: (TS23, RNA in situ) PMID:21267068
- Chd4: (TS28, knock-in reporter) PMID:24194600
- Chgb: (TS23, RNA in situ) PMID:21267068
- Sptan1: (TS23, RNA in situ) PMID:21267068
- Cryab: (TS19, RNA in situ) PMID:8989522
- Fjx1: (TS28, knock-in reporter) PMID:24194600
- Lypd1: (TS23, RNA in situ) PMID:21267068
- Ptprg: (TS22, knock-in reporter) PMID:16782895
- Gpx1: (TS28, knock-in reporter) PMID:24194600
- Fnta (farnesyltransferase, CAAX box, alpha): (TS28, knock-in reporter) PMID:24194600
- Frmd4b: (TS28, knock-in reporter) PMID:24194600
- Pcgf2: (TS28, knock-in reporter) PMID:24194600
- Mkrn3 (makorin, ring finger protein, 3): (TS23, RNA in situ) PMID:21267068
- Arhgef12: (TS28, knock-in reporter) PMID:24194600
- Mapkap1: (TS28, knock-in reporter) PMID:24194600
- Zbtb16: (TS23, RNA in situ) PMID:21267068
- Atp6v1f: (TS23, RNA in situ) PMID:21267068
- Tubb4a: (TS23, RNA in situ) PMID:21267068
- Pcyt1b: (TS23, RNA in situ) PMID:21267068
- Lamtor1: (TS28, knock-in reporter) PMID:24194600
- Adcy6: (TS28, knock-in reporter) PMID:24194600
- Aph1a: (TS28, knock-in reporter) PMID:24194600
- Plat: (TS28, knock-in reporter) PMID:24194600
- Rasd1: (TS28, knock-in reporter) PMID:24194600
- Sugt1: (TS28, knock-in reporter) PMID:24194600
- Aplnr: (TS28, knock-in reporter) PMID:24194600
- Reep5: (TS23, RNA in situ) PMID:21267068
- Pcp4: (TS22, RNA in situ) PMID:15053978
- Mpz: (TS23, RNA in situ) PMID:21267068; (TS24, RNA in situ) PMID:32857879
- Pafah1b1: (TS23, RNA in situ) PMID:21267068
- Mogs: (TS28, knock-in reporter) PMID:24194600
- Rab6b: (TS23, RNA in situ) PMID:21267068
- Dzank1: (TS28, knock-in reporter) PMID:24194600
- Creld1: (TS23, RNA in situ) PMID:21267068
- Slfn1: (TS28, knock-in reporter) PMID:24194600
- Ina: (TS23, RNA in situ) PMID:21267068
- Mapk8ip1: (TS23, RNA in situ) PMID:21267068
- Adcyap1r1: (TS23, RNA in situ) PMID:21267068
- Syt17 (synaptotagmin XVII): (TS23, RNA in situ) PMID:21267068
- Rtl8b: (TS23, RNA in situ) PMID:21267068
- 2210408I21Rik: (TS28, knock-in reporter) PMID:24194600
- Sgpl1: (TS28, knock-in reporter) PMID:24194600
- Slc25a27: (TS23, RNA in situ) PMID:21267068
- Dbn1: (TS28, knock-in reporter) PMID:24194600
- Ppm1l: (TS23, RNA in situ) PMID:21267068
- Hectd4: (TS23, RNA in situ) PMID:21267068
- Retsat: (TS28, knock-in reporter) PMID:24194600
- Gpr137: (TS23, RNA in situ) PMID:21267068
- Phf14 (PHD finger protein 14): (TS23, RNA in situ) PMID:21267068
- Ino80d: (TS28, knock-in reporter) PMID:24194600
- Cyb561 (cytochrome b-561): (TS23, RNA in situ) PMID:21267068
- Zfpl1: (TS28, knock-in reporter) PMID:24194600
- Hand2: (TS23, RNA in situ) PMID:21267068
- Grk5: (TS28, knock-in reporter) PMID:24194600
- Ifngr2: (TS23, RNA in situ) PMID:21267068
- Slc2a10: (TS23, RNA in situ) PMID:21267068
- Erg: (TS23, RNA in situ) PMID:21267068
